mesodermal cell fate specification
Sus scrofa, Gene Ontology annotations

The cell fate determination process in which a cell becomes capable of differentiating autonomously into a mesoderm cell in an environment that is neutral with respect to the developmental pathway; upon specification, the cell fate can be reversed.

Identifier: GO:0007501
Synonyms: mesoderm cell fate specification
Parent terms: is a cell fate specification; part of mesodermal cell fate commitment
Aspect: biological process
Evidence codes: IEA electronic annotation

Genes annotated directly (2):
- HOXA11 (homeobox A11): involved in, IEA
- SIX2 (SIX homeobox 2): involved in, IEA
